# Mef2c (myocyte enhancer factor 2C)

Organism: Mus musculus
Source: DoRothEA
Confidence scale: A (highest, curated) to E (lowest, predicted from motifs or co-expression)

Confidence C, negative mode of regulation (2):
Sost Nr4a1

Confidence C, positive mode of regulation (68):
- Clic5 (chloride intracellular channel 5)
- Mideas (mitotic deacetylase associated SANT domain protein)
- Nedd9 (neural precursor cell expressed, developmentally down-regulated gene 9)
- Lca5 (Leber congenital amaurosis 5 (human))
- Ank3 (ankyrin 3, epithelial)
- Niban1 (niban apoptosis regulator 1)
- Tbl1xr1 (Tbl1x/y related 1)
- Arid1a (AT-rich interaction domain 1A)
- Hbs1l (Hbs1-like (S. cerevisiae))
- Rasgrp3 (RAS, guanyl releasing protein 3)
- Fli1 (Fli1 proto-oncogene, ETS transcription factor)
- Nek6 (NIMA (never in mitosis gene a)-related expressed kinase 6)
- Mylk3 (myosin light chain kinase 3)
- Arhgap25 (Rho GTPase activating protein 25)
- Erc1 (ELKS/RAB6-interacting/CAST family member 1)
- Hdac5 (histone deacetylase 5)
- Macf1 (microtubule-actin crosslinking factor 1)
- Ebf1 (early B cell factor 1)
- Fmnl3 (formin-like 3)
- Ncald (neurocalcin delta)
- Cdkl5 (cyclin dependent kinase like 5)
- Ndufv2 (NADH:ubiquinone oxidoreductase core subunit V2)
- Nucb2 (nucleobindin 2)
- Gpr55 (G protein-coupled receptor 55)
- Arhgef3 (Rho guanine nucleotide exchange factor 3)
- Rgs6 (regulator of G-protein signaling 6)
- Fchsd2 (FCH and double SH3 domains 2)
- Dpysl3 (dihydropyrimidinase-like 3)
- Myh9 (myosin, heavy polypeptide 9, non-muscle)
- Nfatc1 (nuclear factor of activated T cells, cytoplasmic, calcineurin dependent 1)
- Prkch (protein kinase C, eta)
- Tspan12 (tetraspanin 12)
- Arhgap24 (Rho GTPase activating protein 24)
- Pde4b (phosphodiesterase 4B, cAMP specific)
- Dnajb2 (DnaJ heat shock protein family (Hsp40) member B2)
- Arhgef7 (Rho guanine nucleotide exchange factor)
- Entpd1 (ectonucleoside triphosphate diphosphohydrolase 1)
- Nrep (neuronal regeneration related protein)
- St6gal1 (beta galactoside alpha 2,6 sialyltransferase 1)
- Sipa1l1 (signal-induced proliferation-associated 1 like 1)
- Klf2 (Kruppel-like transcription factor 2 (lung))
- Plcl2 (phospholipase C-like 2)
- Rftn1 (raftlin lipid raft linker 1)
- Reep1 (receptor accessory protein 1)
- Rgs3 (regulator of G-protein signaling 3)
- Cdk14 (cyclin dependent kinase 14)
- Lmna (lamin A)
- Cpt1b (carnitine palmitoyltransferase 1b, muscle)
- Ripor2 (RHO family interacting cell polarization regulator 2)
- Ets1 (Ets proto-oncogene 1, transcription factor)
- Kcnn3 (potassium intermediate/small conductance calcium-activated channel, subfamily N, member 3)
- Asb2 (ankyrin repeat and SOCS box-containing 2)
- Ttc39c (tetratricopeptide repeat domain 39C)
- Oxr1 (oxidation resistance 1)
- Il15 (interleukin 15)
- Qtman (queuosine-tRNA mannosyltransferase)
- Lims1 (LIM and senescent cell antigen-like domains 1)
- Jun (Jun proto-oncogene, AP-1 transcription factor subunit)
- Nr3c1 (nuclear receptor subfamily 3, group C, member 1)
- Pip4k2a (phosphatidylinositol-5-phosphate 4-kinase, type II, alpha)
- Bcl2 (B cell leukemia/lymphoma 2)
- Irag2 (inositol 1,4,5-triphosphate receptor associated 2)
- Arhgap10 (Rho GTPase activating protein 10)
- Eps15 (EGFR pathway substrate 15)
- Inpp4a (inositol polyphosphate-4-phosphatase, type I)
- Tcf4 (transcription factor 4)
- Tmem131l (transmembrane 131 like)
- Hdac9 (histone deacetylase 9)
